oligopeptide transport
Escherichia coli K-12, Gene Ontology annotations

The directed movement of oligopeptides into, out of or within a cell, or between cells, by means of some agent such as a transporter or pore. Oligopeptides are molecules that contain a small number (2 to 20) of amino-acid residues connected by peptide linkages.

Identifier: GO:0006857
Parent terms: is a peptide transport; is a nitrogen compound transport
Child terms with annotated genes: oligopeptide transmembrane transport (35); dipeptide transport (25); tripeptide transport (15)
Aspect: biological process
Evidence codes: IDA direct assay; IEA electronic annotation

Genes annotated directly (2):
- oppA (oligopeptide ABC transporter periplasmic binding protein): acts upstream of or within, IDA PMID:21983341; IDA PMID:3897225
- yejA (oligopeptide ABC transporter periplasmic binding protein YejA): acts upstream of or within, IDA PMID:21602342

Genes annotated directly: involved in, IEA (4):
dtpA dtpB dtpC dtpD

Further genes annotated to more specific terms (33):
- abgT (p-aminobenzoyl glutamate:H(+) symporter)
- bcr (multidrug efflux pump Bcr)
- cydC (heme ABC transporter subunit CydC)
- cydD (heme ABC transporter subunit CydD)
- ddpA (putative D,D-dipeptide ABC transporter periplasmic binding protein)
- ddpB (putative D,D-dipeptide ABC transporter membrane subunit DdpB)
- ddpC (putative D,D-dipeptide ABC transporter membrane subunit DdpC)
- ddpD (putative D,D-dipeptide ABC transporter ATP-binding subunit DdpD)
- ddpF (putative D,D-dipeptide ABC transporter ATP-binding subunit DdpF)
- dppA (dipeptide ABC transporter periplasmic binding protein)
- dppB (dipeptide ABC transporter membrane subunit DppB)
- dppC (dipeptide ABC transporter membrane subunit DppC)
- dppD (dipeptide ABC transporter ATP binding subunit DppD)
- dppF (dipeptide ABC transporter ATP binding subunit DppF)
- gsiA (glutathione ABC transporter ATP binding subunit GsiA)
- gsiB (glutathione ABC transporter periplasmic binding protein)
- gsiC (glutathione ABC transporter membrane subunit GsiC)
- gsiD (glutathione ABC transporter membrane subunit GsiD)
- mdtK (multidrug efflux pump MdtK)
- mppA (murein tripeptide ABC transporter periplasmic binding protein)
- nikB (Ni(2(+)) ABC transporter membrane subunit NikB)
- nikC (Ni(2(+)) ABC transporter membrane subunit NikC)
- nikD (Ni(2(+)) ABC transporter ATP binding subunit NikD)
- oppB (murein tripeptide ABC transporter/oligopeptide ABC transporter inner membrane subunit OppB)
- oppC (murein tripeptide ABC transporter/oligopeptide ABC transporter inner membrane subunit OppC)
- oppD (murein tripeptide ABC transporter/oligopeptide ABC transporter ATP binding subunit OppD)
- oppF (murein tripeptide ABC transporter/oligopeptide ABC transporter ATP binding subunit OppF)
- sapB (putrescine ABC exporter membrane subunit SapB)
- ydeE (dipeptide exporter)
- yeeO (FMN/FAD exporter)
- yejB (putative oligopeptide ABC transporter membrane subunit YejB)
- yejE (putative oligopeptide ABC transporter membrane subunit YejE)
- yejF (oligopeptide ABC transporter ATP binding subunit YejF)
